Structure: body wall musculature (part 1 of 2)
Species: Caenorhabditis elegans
Database: WormBase anatomy annotations
Description: Longitudinal bands of muscle cells surrounding animal body, with one band running in each quadrant of the body, regulated contraction and relaxation of these muscles cause locomotion.
Identifier: WBbt:0005813
Parent terms: is a muscular system
Child terms with annotated genes: striated muscle (1887); ventral left quadrant body wall muscle (449); head muscle (405)
Further genes annotated only to more specific terms: 1474

Genes expressed here (737):
- aak-2: WBPaper00031692; WBPaper00041788; WBPaper00064979
- aakb-1 (5'-AMP-activated protein kinase subunit beta-1): WBPaper00044832
- aakg-3: WBPaper00031003 | enriched, WBPaper00040985
- aakg-4: WBPaper00044832
- aap-1: uncertain, WBPaper00005614
- aat-9: partial, WBPaper00024381
- abcf-3: WBPaper00045601
- abf-1: partial, WBPaper00005130
- abtm-1: uncertain, WBPaper00038292
- abts-1 (Anion exchange protein): WBPaper00025075; WBPaper00038249 | enriched, WBPaper00029359
- acbp-3: WBPaper00038378
- acdh-2: WBPaper00036254 | enriched, WBPaper00065841
- ace-1: WBPaper00003620
- ace-3: WBPaper00006040; WBPaper00027717
- ace-4: WBPaper00027717
- acr-15: WBPaper00028761 | enriched, WBPaper00029359
- acr-16: WBPaper00025218; WBPaper00028761; WBPaper00038246
- acr-23: WBPaper00044071; WBPaper00044443
- acr-8: WBPaper00025218; WBPaper00026635; WBPaper00031105 | enriched, WBPaper00040985; WBPaper00065841
- acs-2: WBPaper00025114
- act-1: WBPaper00002044; WBPaper00035977
- act-2: WBPaper00027028
- act-4: WBPaper00001850
- acy-1: WBPaper00003038; WBPaper00003207 | enriched, WBPaper00040985
- adh-1: WBPaper00065237 | enriched, WBPaper00040985
- adr-1: WBPaper00059585
- aex-1: WBPaper00005092
- ags-3: WBPaper00040078 | enriched, WBPaper00029359
- aip-1: WBPaper00049177
- aipl-1: WBPaper00038403
- aipr-1: WBPaper00053330
- aldo-1: WBPaper00006525; WBPaper00038444 | enriched, WBPaper00029359; WBPaper00040985
- alg-1: WBPaper00006525; WBPaper00040911; WBPaper00065028 | enriched, WBPaper00029359
- alg-2 (Protein argonaute-1): WBPaper00040911; WBPaper00065028
- alkb-8: WBPaper00055476
- alp-1: WBPaper00026945; WBPaper00032968 | enriched, WBPaper00065841
- amph-1: WBPaper00035466
- anc-1: WBPaper00005468
- angl-1: WBPaper00050558
- anmt-1: WBPaper00006525; WBPaper00038444 | enriched, WBPaper00029359; WBPaper00065841
- anmt-3: WBPaper00031003 | enriched, WBPaper00040985; WBPaper00065841
- ant-1.1: WBPaper00031899
- ant-1.2: WBPaper00031899
- ant-1.4: WBPaper00031899
- arf-1: WBPaper00006525; WBPaper00024631 | enriched, WBPaper00029359
- arf-5 (ADP-ribosylation factor): WBPaper00024631
- arf-6: WBPaper00024631
- ari-1.1: WBPaper00006525; WBPaper00027075
- arrd-15: WBPaper00066112
- asd-1: WBPaper00031074
- asd-2 (K Homology domain-containing protein;RNA-binding protein asd-2): WBPaper00031471
- asm-1: WBPaper00006525 | enriched, WBPaper00029359; WBPaper00065841
- atg-13: WBPaper00033109
- atg-16.1: WBPaper00044410 | enriched, WBPaper00029359
- atg-16.2: WBPaper00044410
- atg-18 (Autophagy-related protein 18): WBPaper00006525; WBPaper00056905 | enriched, WBPaper00029359
- atn-1: WBPaper00006525 | enriched, WBPaper00029359; WBPaper00040985; WBPaper00065841
- atx-2: WBPaper00004612
- atx-3: WBPaper00006525; WBPaper00029047 | enriched, WBPaper00029359
- azyx-1: WBPaper00066009
- bcat-1: WBPaper00006525; WBPaper00038444 | enriched, WBPaper00029359; WBPaper00040985
- bicd-1: WBPaper00037977; WBPaper00044287
- bkip-1: WBPaper00037877
- C29F5.1: WBPaper00034649; WBPaper00038444 | enriched, WBPaper00040985; WBPaper00065841
- C33A11.2: WBPaper00044287 | enriched, WBPaper00040985
- C34F6.10: WBPaper00036040 | uncertain, WBPaper00036040
- C46G7.2: WBPaper00036040 | enriched, WBPaper00040985
- C46H11.6: WBPaper00028849
- C49A1.10 (MARVEL domain-containing protein): WBPaper00024630 | enriched, WBPaper00065841
- cah-4: WBPaper00035094; WBPaper00040634
- cah-5 (Putative carbonic anhydrase 5): WBPaper00040634
- calm-1: WBPaper00041824 | enriched, WBPaper00040985
- calu-1 (EF-hand domain-containing protein;Reticulocalbin-3): WBPaper00006525; WBPaper00035135; WBPaper00038444; 1 more | enriched, WBPaper00029359
- calu-2: WBPaper00031532
- cam-1: WBPaper00003653; WBPaper00053617 | partial, WBPaper00003851
- cap-1: WBPaper00006525; WBPaper00065093 | enriched, WBPaper00029359
- cas-1: WBPaper00041203
- cat-4: WBPaper00005354
- catp-6: WBPaper00044313; WBPaper00053837
- catp-8: WBPaper00060223
- cbp-1: WBPaper00006525; WBPaper00057208 | enriched, WBPaper00029359
- cbs-1: WBPaper00006525; WBPaper00040626
- cca-1: WBPaper00025210
- ccch-1: WBPaper00006525 | enriched, WBPaper00029359; WBPaper00040985
- ccr-4 (poly(A)-specific ribonuclease): WBPaper00027076
- cct-2: WBPaper00006525; WBPaper00031309 | enriched, WBPaper00029359
- cct-4: WBPaper00064889
- cct-7: WBPaper00006525; WBPaper00031309
- cdc-25.2: WBPaper00050501
- cdc-48.1: WBPaper00029196
- cdc-48.2: WBPaper00029196
- ced-1 (Cell death abnormality protein 1): WBPaper00004503
- ceh-13: WBPaper00005094; WBPaper00032330 | partial, WBPaper00003508; WBPaper00032330
- ceh-20: WBPaper00025016 | partial, WBPaper00035102
- ceh-22: WBPaper00005167 | uncertain, WBPaper00006411
- ceh-34: partial, WBPaper00029055; WBPaper00033137; WBPaper00037049
- ceh-48: enriched, WBPaper00029359; WBPaper00046338
- ceh-88: WBPaper00005281; WBPaper00029055 | partial, WBPaper00005281
- cex-2: WBPaper00006525 | enriched, WBPaper00029359; WBPaper00065841
- chn-1: WBPaper00006537; WBPaper00024334
- chup-1 (Cholesterol uptake protein 1): WBPaper00006525; WBPaper00025129 | enriched, WBPaper00040985
- cle-1: WBPaper00004615 | enriched, WBPaper00040985
- clh-2: WBPaper00004423
- clh-6: WBPaper00004423; WBPaper00065267
- clhm-1: WBPaper00043972 | enriched, WBPaper00065841
- clik-1: WBPaper00066069 | enriched, WBPaper00040985; WBPaper00065841
- clp-1: WBPaper00040962 | enriched, WBPaper00029359
- clp-4: WBPaper00040962
- clr-1: WBPaper00051396
- cnb-1: WBPaper00005483; WBPaper00024454
- cnnm-1: WBPaper00050045
- cnnm-3: WBPaper00006525; WBPaper00050045 | enriched, WBPaper00029359
- col-99: WBPaper00049004; WBPaper00053867
- cpn-3: WBPaper00031003; WBPaper00038444 | enriched, WBPaper00040985; WBPaper00065841
- cpna-1: WBPaper00041875 | enriched, WBPaper00065841
- cpna-2: WBPaper00006525 | enriched, WBPaper00029359; WBPaper00065841
- cri-2 (Putative metalloproteinase inhibitor tag-225): WBPaper00006525; WBPaper00031003
- crld-1: WBPaper00055605
- crn-7: WBPaper00035271
- crt-1: WBPaper00004858; WBPaper00004880; WBPaper00030877
- csk-1: WBPaper00005681; WBPaper00032904
- csnk-1: WBPaper00065304
- csq-1: WBPaper00003525; WBPaper00004468 | enriched, WBPaper00065841
- cth-2: WBPaper00006525; WBPaper00038444 | enriched, WBPaper00029359
- ctn-1: WBPaper00036762; WBPaper00037625 | enriched, WBPaper00040985
- cup-5 (Polycystin cation channel PKD1/PKD2 domain-containing protein): WBPaper00006525; WBPaper00058749
- cwc-15: WBPaper00006525; WBPaper00038444 | enriched, WBPaper00029359
- cwn-1: WBPaper00028436; WBPaper00037046; WBPaper00038522; 1 more | enriched, WBPaper00040985; WBPaper00065841 | partial, WBPaper00044058
- cwn-2: WBPaper00037046; WBPaper00043969; WBPaper00054820 | enriched, WBPaper00040985 | partial, WBPaper00028436; WBPaper00038522
- cyc-2.1: WBPaper00042543
- cyk-1: WBPaper00041258
- cyn-4: WBPaper00003252
- cyp-36A1: WBPaper00054872
- cysl-1: WBPaper00040881
- daf-12 (Nuclear hormone receptor HR3;Nuclear hormone receptor family member daf-12): WBPaper00004181
- daf-15: WBPaper00024450
- daf-16: WBPaper00027062; WBPaper00027076; WBPaper00045403; 2 more | enriched, WBPaper00040985
- daf-18: WBPaper00026795
- daf-19: WBPaper00029055 | uncertain, WBPaper00042262
- daf-2: WBPaper00064632
- daf-22 (Non-specific lipid-transfer protein-like 2): WBPaper00032517
- daf-3: uncertain, WBPaper00002915
- daf-4: WBPaper00004282 | enriched, WBPaper00040985
- daf-41 (Co-chaperone protein daf-41): WBPaper00006525; WBPaper00038444; WBPaper00046600
- dbl-1: WBPaper00003454 | enriched, WBPaper00040985
- dbt-1: WBPaper00048986
- dct-1: WBPaper00046671
- ddl-1: WBPaper00040689
- ddn-1: WBPaper00053550
- ddo-2: WBPaper00040844
- deg-1: WBPaper00002711
- del-9: WBPaper00064653
- dhp-2: WBPaper00004552 | enriched, WBPaper00065841
- did-2: WBPaper00006525; WBPaper00026667
- dig-1: WBPaper00028377 | enriched, WBPaper00065841
- dim-1: WBPaper00005804 | enriched, WBPaper00040985; WBPaper00065841
- din-1: WBPaper00024451 | enriched, WBPaper00040985
- dlc-1: WBPaper00006525; WBPaper00039784; WBPaper00044144; 1 more
- dlc-3: WBPaper00039784 | enriched, WBPaper00065841
- dnj-27 (DnaJ homolog subfamily C member 10;Thioredoxin domain-containing protein): WBPaper00042360
- dnpp-1 (Aspartyl aminopeptidase): WBPaper00042055
- dop-3: uncertain, WBPaper00024527
- dpy-19: WBPaper00004437
- dre-1: WBPaper00006525; WBPaper00029151; WBPaper00036040 | enriched, WBPaper00040985
- drl-1: WBPaper00045036
- drp-1 (Dynamin-1-like protein drp-1): WBPaper00003790
- dyb-1: WBPaper00004614; WBPaper00040459
- dyc-1: WBPaper00004383; WBPaper00029109; WBPaper00031344 | enriched, WBPaper00040985
- dys-1: WBPaper00006525; WBPaper00003395 | enriched, WBPaper00029359; WBPaper00065841
- eak-7: WBPaper00036472
- eat-6: WBPaper00031996; WBPaper00036216
- eef-1A.1: WBPaper00006525; WBPaper00056737
- efhd-1: WBPaper00006525 | enriched, WBPaper00029359; WBPaper00040985
- egl-10: WBPaper00002370
- egl-13: WBPaper00029055; WBPaper00042395 | enriched, WBPaper00040985 | uncertain, WBPaper00042262
- egl-19: WBPaper00002912; WBPaper00065588
- egl-20: WBPaper00055028 | enriched, WBPaper00040985
- egl-4: WBPaper00004562; WBPaper00005774
- egl-5: partial, WBPaper00003426
- egli-1: WBPaper00006525; WBPaper00025129 | enriched, WBPaper00029359
- egrh-1: WBPaper00037082
- ehbp-1: WBPaper00036404
- elp-1: WBPaper00032363
- elpc-2 (Elongator complex protein 2): WBPaper00056918
- emb-9: WBPaper00006525; WBPaper00002813; WBPaper00049314 | enriched, WBPaper00040985; WBPaper00065841
- epg-3: WBPaper00036384
- epg-4: WBPaper00036384; WBPaper00056905
- epg-5: WBPaper00036384; WBPaper00056905
- epg-9: WBPaper00056905
- epi-1: WBPaper00006014 | enriched, WBPaper00040985; WBPaper00065841
- epn-1: WBPaper00043929 | enriched, WBPaper00029359
- erg-28 (putative ergosterol biosynthetic protein 28 homolog): WBPaper00050742
- ess-2: WBPaper00045690
- etr-1: WBPaper00003747; WBPaper00038444
- eva-1: WBPaper00031043; WBPaper00038444 | enriched, WBPaper00065841
- exc-7: WBPaper00058767
- exoc-7: WBPaper00040841
- eya-1: partial, WBPaper00026796
- F08B12.4: WBPaper00036040 | enriched, WBPaper00065841
- F08D12.7: WBPaper00027104 | enriched, WBPaper00065841
- F10C2.5: WBPaper00062528
- F13B12.1: WBPaper00006525; WBPaper00038444 | enriched, WBPaper00029359
- F21D12.3: WBPaper00050558
- F41C3.2: partial, WBPaper00005281
- F44B9.2: WBPaper00005281; WBPaper00024493 | enriched, WBPaper00065841
- F45D3.2: WBPaper00029109 | enriched, WBPaper00040985
- F53F10.1: WBPaper00006525; WBPaper00038444 | enriched, WBPaper00065841
- F59B2.12: uncertain, WBPaper00002319
- fahd-1: WBPaper00048422
- famk-1: WBPaper00058593 | enriched, WBPaper00040985
- far-2: WBPaper00001469; WBPaper00027637
- fat-3: WBPaper00005757
- fbl-1: WBPaper00006525 | enriched, WBPaper00029359; WBPaper00065841 | partial, WBPaper00024609; WBPaper00024610; WBPaper00026765
- fbxc-58: WBPaper00055957
- fcho-1: uncertain, WBPaper00044287
- fhod-1: WBPaper00041258; WBPaper00054435; WBPaper00060525 | enriched, WBPaper00029359
- fkb-6: WBPaper00006525; WBPaper00030836
- fkh-7: WBPaper00042262 | uncertain, WBPaper00042262
- fkh-9: uncertain, WBPaper00042262
- flcn-1: WBPaper00042236 | enriched, WBPaper00040985
- fli-1: WBPaper00031889
- fln-1: WBPaper00039984 | enriched, WBPaper00040985; WBPaper00065841
- fntb-1: WBPaper00049708
- folt-1: WBPaper00006525; WBPaper00029344 | enriched, WBPaper00029359
- fox-1: WBPaper00031074
- frh-1: WBPaper00028282
- frk-1: WBPaper00026609
- frm-3: WBPaper00048837 | enriched, WBPaper00040985
- ftn-2: WBPaper00024456
- gab-1 (Gamma-aminobutyric acid receptor subunit beta): WBPaper00050266
- gana-1: WBPaper00006525; WBPaper00024995 | enriched, WBPaper00029359; WBPaper00065841
- gap-3: WBPaper00032198
- gar-3: WBPaper00029114; WBPaper00044110 | enriched, WBPaper00040985
- gas-1: WBPaper00004719
- gck-3: WBPaper00030813
- gcn-1: WBPaper00045601
- gcy-28: WBPaper00027174; WBPaper00032215 | enriched, WBPaper00040985
- gcy-35: WBPaper00024211
- gem-1: WBPaper00005281; WBPaper00032439
- gid-8: WBPaper00006525; WBPaper00038444 | enriched, WBPaper00029359
- glb-20: WBPaper00032254 | enriched, WBPaper00040985
- glb-8: WBPaper00032254
- glc-1 (Glutamate-gated chloride channel alpha): WBPaper00040740
- gld-1: WBPaper00065741
- glo-4: WBPaper00005281 | enriched, WBPaper00040985
- glt-1: WBPaper00030901
- gly-12: WBPaper00003352 | enriched, WBPaper00040985
- gly-18: partial, WBPaper00005030
- gob-1: WBPaper00026837
- gon-1: WBPaper00006525; WBPaper00048391
- gpa-16: WBPaper00003465
- gpa-4: WBPaper00061757
- gpb-1: WBPaper00002525
- gpb-2: WBPaper00004687
- gpd-2: WBPaper00006525 | enriched, WBPaper00029359; WBPaper00040985
- gsa-1: WBPaper00002824; WBPaper00002864
- gsnl-1: WBPaper00006525; WBPaper00026667; WBPaper00038444 | enriched, WBPaper00065841
- gsp-2: WBPaper00006525; WBPaper00005980 | enriched, WBPaper00029359
- gst-4: WBPaper00031223
- gstk-1 (Glutathione S-transferase kappa 1): WBPaper00035091
- gstk-2: WBPaper00035091
- hbl-1: WBPaper00029055 | enriched, WBPaper00040985; WBPaper00065841
- hda-4: WBPaper00005287
- heh-1: WBPaper00006525 | enriched, WBPaper00040985; WBPaper00065841
- hex-1: WBPaper00006525 | enriched, WBPaper00029359; WBPaper00040985
- hil-1: WBPaper00005366
- him-4: WBPaper00006525; WBPaper00002319; WBPaper00004627; 1 more | enriched, WBPaper00065841
- hlh-1: WBPaper00006525; WBPaper00041419; WBPaper00001358; 3 more | enriched, WBPaper00029359; WBPaper00065841
- hlh-25: WBPaper00048624
- hpo-30: WBPaper00054789
- hpo-9: WBPaper00062627 | enriched, WBPaper00040985
- hrpu-2 (RRM domain-containing protein): WBPaper00053447
- hsf-1: WBPaper00039792; WBPaper00040689
- hsp-1: WBPaper00006525; WBPaper00056737
- hsp-12.1: WBPaper00060685 | enriched, WBPaper00065841
- hsp-25: WBPaper00003970; WBPaper00060685
- hsp-43: WBPaper00004245
- hsp-90: WBPaper00040286; WBPaper00043909 | uncertain, WBPaper00040286
- hst-3.1 (Sulfotransferase domain-containing protein): WBPaper00041895; WBPaper00045532 | enriched, WBPaper00040985
- hum-7 (Unconventional myosin-IXa-like): WBPaper00055566 | enriched, WBPaper00040985; WBPaper00065841
- ife-2: WBPaper00029088; WBPaper00036364 | enriched, WBPaper00029359
- ilcr-2 (Interleukin cytokine receptor-related protein 2): WBPaper00027758
- ins-27 (INSulin related): WBPaper00042184
- insc-1: WBPaper00036040 | enriched, WBPaper00040985
- inx-18: WBPaper00044311 | enriched, WBPaper00040985; WBPaper00065841
- inx-21: WBPaper00034741; WBPaper00044311
- ipgm-1: WBPaper00024424
- ipla-2: WBPaper00045355
- iscu-1: partial, WBPaper00060984
- islo-1: WBPaper00035538
- jph-1: WBPaper00005480; WBPaper00024630 | enriched, WBPaper00040985
- jun-1 (BZIP domain-containing protein;Transcription factor jun-1): WBPaper00029055; WBPaper00042262 | enriched, WBPaper00040985
- K04G7.1: WBPaper00044381
- K08D12.3: WBPaper00006525; WBPaper00044833
- K09A9.6 (Aspartyl/asparaginy/proline hydroxylase domain-containing protein): WBPaper00006525; WBPaper00031003 | enriched, WBPaper00029359; WBPaper00040985; WBPaper00065841
- kat-1: WBPaper00027085
- kcc-2: WBPaper00035082
- kcnl-1: WBPaper00061002 | enriched, WBPaper00040985
- ketn-1: WBPaper00006525; WBPaper00003940 | enriched, WBPaper00029359; WBPaper00040985; WBPaper00065841
- kgb-1: WBPaper00046151; WBPaper00055168; WBPaper00055423
- kin-1: WBPaper00049941 | enriched, WBPaper00029359
- kin-2: WBPaper00049941
- kin-29: WBPaper00005098; WBPaper00025090; WBPaper00058746
- kin-32: WBPaper00006525; WBPaper00005281; WBPaper00031545
- klf-3: uncertain, WBPaper00042262
- lars-2: WBPaper00005659
- ldb-1: WBPaper00029055 | enriched, WBPaper00029359 | partial, WBPaper00004360
- lea-1: WBPaper00027104; WBPaper00062379
- lect-2: WBPaper00050252 | enriched, WBPaper00065841
- let-19: WBPaper00006525; WBPaper00024228 | enriched, WBPaper00029359
- let-2: WBPaper00006525; WBPaper00002813 | enriched, WBPaper00029359; WBPaper00065841
- let-268: WBPaper00004421
- let-526: WBPaper00040473
- let-60: WBPaper00003049; WBPaper00065908
- let-7: WBPaper00032329; WBPaper00041775; WBPaper00045911
- let-70: WBPaper00002501
- let-721: WBPaper00006525; WBPaper00035219 | enriched, WBPaper00029359
- let-756: WBPaper00006525; WBPaper00024630 | enriched, WBPaper00029359; WBPaper00040985
- lev-1: WBPaper00024530 | enriched, WBPaper00040985
- lev-10: WBPaper00064181 | enriched, WBPaper00040985
- lev-11: WBPaper00002237; WBPaper00053759 | enriched, WBPaper00029359; WBPaper00040985; WBPaper00065841
- lev-8: WBPaper00025035; WBPaper00026635 | enriched, WBPaper00065841
- lev-9: WBPaper00035247 | enriched, WBPaper00065841
- lgc-34: WBPaper00006525; WBPaper00038444 | enriched, WBPaper00029359; WBPaper00065841
- lgc-37 (Ligand-Gated ion Channel): WBPaper00050266 | enriched, WBPaper00029359
- lgg-1: WBPaper00006525; WBPaper00038444; WBPaper00051432; 2 more
- lim-8: WBPaper00030924 | enriched, WBPaper00029359
- lim-9: WBPaper00030924
- lin-11: WBPaper00006525; WBPaper00029055 | enriched, WBPaper00029359
- lin-13: WBPaper00006525; WBPaper00004202 | enriched, WBPaper00040985
- lin-14: WBPaper00001137; WBPaper00001468
- lin-18: WBPaper00024383
- lin-2: WBPaper00048837
- lin-23: WBPaper00006497
- lin-39: WBPaper00006525; WBPaper00032330 | enriched, WBPaper00029359; WBPaper00065841 | partial, WBPaper00032330
- lin-4: WBPaper00032329; WBPaper00041184
- lin-66: WBPaper00005480; WBPaper00024630
- lis-1: WBPaper00006525; WBPaper00029200
- lpr-4: WBPaper00026629 | enriched, WBPaper00040985
- lrk-1: WBPaper00029175
- lron-8: WBPaper00040470 | enriched, WBPaper00040985
- lsm-6: WBPaper00006281
- lsy-22: WBPaper00029109
- mab-21: WBPaper00006525 | partial, WBPaper00004801
- mab-23: partial, WBPaper00005463
- mab-5: WBPaper00029055 | enriched, WBPaper00040985; WBPaper00065841
- madd-2: WBPaper00036485 | enriched, WBPaper00040985
- madd-3: WBPaper00031003; WBPaper00049528 | enriched, WBPaper00040985
- mai-2: WBPaper00006525; WBPaper00052941
- mak-1: WBPaper00046636 | enriched, WBPaper00040985
- mak-2: WBPaper00046636
- manf-1: WBPaper00055101
- maph-1.1: WBPaper00049959
- mau-8: WBPaper00027195
- mbk-2: WBPaper00005756
- mboa-6: WBPaper00006525; WBPaper00025129
- mboa-7: WBPaper00031342
- mca-3: WBPaper00029172
- mce-1: WBPaper00025019 | enriched, WBPaper00029359
- mdl-1: WBPaper00003190 | enriched, WBPaper00040985
- mec-6 (Mechanosensory abnormality protein 6): WBPaper00005591
- mek-1: WBPaper00032209
- mfap-1 (Microfibrillar-associated protein 1): WBPaper00041328
- mfb-1: WBPaper00024548 | enriched, WBPaper00029359
- mif-2: WBPaper00005003
- mif-3 (MIF-like protein mif-3): WBPaper00005003
- mig-14 (Protein wntless homolog): partial, WBPaper00045530
- mig-15: WBPaper00005218
- mig-17: WBPaper00004167; WBPaper00031003; WBPaper00059568 | enriched, WBPaper00065841
- mig-18: WBPaper00036040; WBPaper00044520 | enriched, WBPaper00065841
- mig-21: WBPaper00040419
- mig-38: WBPaper00006525; WBPaper00041230 | enriched, WBPaper00029359
- mig-5: WBPaper00053617
- mig-6 (Papilin): WBPaper00006525; WBPaper00033006; WBPaper00037071 | enriched, WBPaper00040985; WBPaper00065841
- mir-1: WBPaper00031913
- mir-241: WBPaper00032329; WBPaper00026781
- mir-53: WBPaper00032329
- mir-57: WBPaper00037133
- mir-67: WBPaper00036050
- mir-71 (ncRNA): WBPaper00032329; WBPaper00036050; WBPaper00040961
- mir-794: WBPaper00032329
- mir-80: WBPaper00032329; WBPaper00044166
- mir-83: WBPaper00055950
- mir-90 (ncRNA): WBPaper00032329
- mlc-1: WBPaper00003259; WBPaper00031003 | enriched, WBPaper00065841
- mlc-2: WBPaper00003259; WBPaper00027758 | enriched, WBPaper00040985
- mlc-3: WBPaper00006525; WBPaper00038444 | enriched, WBPaper00040985; WBPaper00065841
- mlk-1: WBPaper00032209
- mlp-1: WBPaper00006525; WBPaper00038444 | enriched, WBPaper00029359; WBPaper00065841
- mmad-1: partial, WBPaper00005281
- mnk-1: WBPaper00046636
- mnm-2: WBPaper00031067
- mnp-1: WBPaper00031840 | enriched, WBPaper00065841
- mod-1: WBPaper00041535
- molo-1: WBPaper00006525; WBPaper00041475
- mom-2: WBPaper00028436; WBPaper00037046
- mps-2: WBPaper00060702 | enriched, WBPaper00065841
- mpz-1: WBPaper00055646; WBPaper00028370 | enriched, WBPaper00040985
- mrp-5: WBPaper00005281 | enriched, WBPaper00029359
- mtch-1: WBPaper00006525; WBPaper00050696
- mtm-1: WBPaper00035284
- mtm-3: WBPaper00031664
- mup-4: WBPaper00004798
- myo-2: enriched, WBPaper00029359 | uncertain, WBPaper00002011
- myo-3: WBPaper00000647; WBPaper00031003; WBPaper00031376 | enriched, WBPaper00040985; WBPaper00065841 | partial, WBPaper00001014
- nas-39: WBPaper00006525; WBPaper00035910 | enriched, WBPaper00029359
- nas-6: WBPaper00035910
- ncs-4: WBPaper00046422 | enriched, WBPaper00065841
- ncs-5: WBPaper00046422
- ncx-2: WBPaper00043925 | enriched, WBPaper00040985
- ndk-1: WBPaper00006525; WBPaper00043986 | enriched, WBPaper00029359
- ndnf-1: WBPaper00006525 | enriched, WBPaper00040985; WBPaper00065841
- nduf-7: WBPaper00006525; WBPaper00046863
- ndx-1: uncertain, WBPaper00031003; WBPaper00038444
- nep-2: WBPaper00037677
- nfi-1: WBPaper00026912; WBPaper00032048
- nfm-1: uncertain, WBPaper00050480
- ngat-1: WBPaper00052947
- nhl-1: WBPaper00006525 | enriched, WBPaper00029359; WBPaper00065841
- nhr-1: WBPaper00066710
- nhr-40: WBPaper00028428 | enriched, WBPaper00040985
- nhr-66 (Nuclear hormone receptor family member nhr-66): WBPaper00042262 | partial, WBPaper00042262 | uncertain, WBPaper00042262
- nhr-76: WBPaper00003754
- nid-1: WBPaper00003979; WBPaper00004414
- nkb-1: uncertain, WBPaper00044287
- nkcc-1: WBPaper00046386
- nlg-1: WBPaper00035615; WBPaper00038444
- nog-1: WBPaper00044873
- npr-5: WBPaper00033064; WBPaper00062550 | enriched, WBPaper00040985
- nra-1: WBPaper00026635
- nra-2: WBPaper00034730
- nra-4: WBPaper00006525; WBPaper00034730 | enriched, WBPaper00029359
- nrde-3: WBPaper00065028
- nrf-5: WBPaper00041220 | enriched, WBPaper00065841
- nstp-4: WBPaper00006525; WBPaper00030855 | enriched, WBPaper00029359
- nuc-1: partial, WBPaper00035271
- nucb-1: WBPaper00006194 | enriched, WBPaper00029359
- nuo-6: WBPaper00036109
- nurf-1: enriched, WBPaper00040985 | uncertain, WBPaper00042262
- oga-1: WBPaper00036418
- oig-4: WBPaper00038066
- osg-1: WBPaper00046168 | enriched, WBPaper00065841
- ost-1: WBPaper00006525; WBPaper00001812; WBPaper00005281; 1 more | enriched, WBPaper00029359; WBPaper00040985; WBPaper00065841
- oxa-1: WBPaper00044767
- pad-2: WBPaper00024260
- pah-1: uncertain, WBPaper00003783
- pan-1: WBPaper00042412 | enriched, WBPaper00040985
- paqr-1: WBPaper00006525 | uncertain, WBPaper00039827
- paqr-2: enriched, WBPaper00029359 | uncertain, WBPaper00039827
- pas-5: WBPaper00040206
- pat-10: WBPaper00002748; WBPaper00003604; WBPaper00027179 | enriched, WBPaper00029359
- pat-2: WBPaper00030828; WBPaper00041117 | enriched, WBPaper00065841
- pat-4: WBPaper00006525; WBPaper00005261; WBPaper00044579
- pat-6: WBPaper00005915 | enriched, WBPaper00040985
- pat-9: WBPaper00041122 | enriched, WBPaper00065841
- pbo-5: enriched, WBPaper00065841 | partial, WBPaper00031426
- pbo-6: partial, WBPaper00031426
- pccb-1: enriched, WBPaper00029359 | uncertain, WBPaper00005281
- pck-1 (Phosphoenolpyruvate carboxykinase): WBPaper00059520
- pck-2: WBPaper00059520; WBPaper00060127
- pcm-1: WBPaper00032321
- pcs-1: WBPaper00036020
- pcyt-2.2: WBPaper00005281 | enriched, WBPaper00065841 | partial, WBPaper00005281
- pdfr-1: WBPaper00006525; WBPaper00031656; WBPaper00041718 | enriched, WBPaper00029359
- peb-1: uncertain, WBPaper00013471
- pezo-1: WBPaper00062438
- pfd-1: WBPaper00006525; WBPaper00031309; WBPaper00038444 | enriched, WBPaper00040985
- pfd-3: WBPaper00031309
- pfd-5: WBPaper00031309
- pfd-6: WBPaper00031309
- pfn-3: WBPaper00026958 | enriched, WBPaper00065841
- phaf-1: WBPaper00066888
- phb-1: WBPaper00035277
- phb-2 (Mitochondrial prohibitin complex protein 2): WBPaper00035277
- phf-5: WBPaper00005466
- phm-2: WBPaper00056538
- picd-1: WBPaper00064284
- pign-1 (GPI ethanolamine phosphate transferase 1): WBPaper00050531
- pitr-1: WBPaper00049853
- pkc-2 (Protein kinase C;Protein kinase C-like 2): WBPaper00002733; WBPaper00051513 | enriched, WBPaper00029359
- pkn-1: WBPaper00038084; WBPaper00038444 | enriched, WBPaper00029359
- plc-1: WBPaper00043994 | enriched, WBPaper00029359
- plr-1: WBPaper00046126
- plx-1: WBPaper00006525; WBPaper00013415
- png-1: WBPaper00035880
- pos-1: WBPaper00056737
- ppfr-1: WBPaper00036050
- ppk-1: WBPaper00031242 | enriched, WBPaper00029359
- prdx-2: WBPaper00046411
- prmt-1: WBPaper00006525; WBPaper00038379; WBPaper00038444
- prp-40: WBPaper00061804
- pry-1: WBPaper00005278
- ptp-2: WBPaper00028914
- pvf-1: WBPaper00044133 | enriched, WBPaper00065841
- pxl-1: WBPaper00038481
- pxn-1: WBPaper00046086
- R07E5.7: WBPaper00006525; WBPaper00038444 | enriched, WBPaper00029359
- R09A8.5: partial, WBPaper00005281
- R12E2.11: WBPaper00035098
- R148.3: WBPaper00051364
- rab-10: WBPaper00027018
- rab-6.1 (Ras-related protein rab-6.1): WBPaper00049258
- rab-6.2: WBPaper00006525; WBPaper00040563 | enriched, WBPaper00029359
- rabx-5: WBPaper00060348
- rep-1: WBPaper00032402
- rer-1: WBPaper00006525 | enriched, WBPaper00029359; WBPaper00040985
- rfip-1: WBPaper00048760 | enriched, WBPaper00040985
- rhr-2: WBPaper00049246
- rhy-1: WBPaper00028496 | enriched, WBPaper00040985
- ric-3: WBPaper00005151
- rict-1: WBPaper00032936
- rig-6: WBPaper00033047 | enriched, WBPaper00065841
- rin-1: WBPaper00043985
- rml-1: WBPaper00006525; WBPaper00038444 | enriched, WBPaper00029359
- rnf-121: WBPaper00036076
- rnst-2: WBPaper00055004 | enriched, WBPaper00065841
- rnt-1: WBPaper00026860; WBPaper00026868
- rpl-12: WBPaper00006525 | enriched, WBPaper00029359; WBPaper00040985
- rplp-2.2: WBPaper00006525; WBPaper00005281
- rpn-10: WBPaper00049177
- rpy-1: WBPaper00006525; WBPaper00025141; WBPaper00030839 | enriched, WBPaper00029359
- rsbp-1: WBPaper00035489; WBPaper00038444; WBPaper00041132
- rsd-3: WBPaper00049720
- rsp-8: WBPaper00006525 | enriched, WBPaper00029359; WBPaper00040985
- rsu-1: WBPaper00049718
- rtfo-1: WBPaper00006525; WBPaper00038444 | enriched, WBPaper00029359
- sago-1: WBPaper00065028
- sams-1: WBPaper00038215
- sax-3: WBPaper00006525; WBPaper00002997
- sax-7 (Fibronectin type-III domain-containing protein;Neuroglian): WBPaper00004840
- sca-1: WBPaper00004551; WBPaper00004979 | enriched, WBPaper00040985
- scpl-1: WBPaper00031595
- scrm-3: WBPaper00005281; WBPaper00030839
- sdha-1 (Succinate dehydrogenase): WBPaper00006525; WBPaper00059520 | enriched, WBPaper00029359
- seb-3: WBPaper00041356
- sec-10: WBPaper00045906
- sel-10: WBPaper00030844
- sel-11: WBPaper00065116
- sel-7 (Putative transcription factor sel-7): WBPaper00033452
